negative regulation of NK T cell proliferation
Mus musculus, Gene Ontology annotations

Any process that stops, prevents, or reduces the frequency, rate or extent of natural killer T cell proliferation.

Identifier: GO:0051141
Synonyms: down regulation of NK T cell proliferation; down-regulation of NK T cell proliferation; downregulation of NK T cell proliferation; negative regulation of natural killer T cell proliferation; negative regulation of natural T cell proliferation; negative regulation of NK T lymphocyte proliferation
Parent terms: is a negative regulation of alpha-beta T cell proliferation; is a negative regulation of NK T cell activation; is a regulation of NK T cell proliferation
Regulates: negatively regulates NK T cell proliferation
Aspect: biological process
Evidence codes: IMP mutant phenotype

Genes annotated directly (1):
- Zbtb7b (zinc finger and BTB domain containing 7B): involved in, IMP PMID:23105140
